Organism: Homo sapiens
Source: Harmonizome dataset GO Biological Process Annotations
Set type: biological process
Association: gene-biological process associations from curated gene annotations
Measurement: association by literature curation

Genes (12):
PPP1R13L, TULP3, RARG, FGF10, RARA, FZD5, PITX2, RDH10, ALDH1A2, NES, WDR19, IFT54

Gene list: embryonic camera-type eye development
The process occurring during the embryonic phase whose specific outcome is the progression of the eye over time, from its formation to the mature structure. (Gene Ontology, GO_0031076)
Link: http://amigo.geneontology.org/amigo/term/GO:0031076
